Kinase: DYRK4 (dual specificity tyrosine phosphorylation regulated kinase 4)
Species: Homo sapiens
Database: KEA3, PhosphoNetworks.rawKSI library
Content: substrates found on protein microarrays (PhosphoNetworks)

Substrates (209):
ABI2, ACAP2, AGGF1, ANKS1A, ARHGAP20, ASAP2, ASAP3, ATF6, BCL3, BFAR, BMX, CAMKK1, CARHSP1, CBFA2T3, CBL, CC2D1A, CCDC25, CCM2, CCNK, CDC25A, CDK9, CENPS, CHEK2, CHGB, CIAO1,
CKM, CRIP2, CSAG2, CSDC2, CSDE1, CSRP1, CSRP3, CSTF2T, CTTN, DDX4, DGCR8, EIF4A3, EIF4B, EIF4ENIF1, EIF4H, EP400, ERCC6L, ERF, ETF1, ETS1, ETS2, ETV7, EXOSC1, EXOSC3, FAM110D,
FIP1L1, FOXN3, GATA3, GPBP1L1, GRK5, GTF2B, HAGH, HCLS1, HIRIP3, HNRNPK, HPCA, HSFX1, HSPA2, IL17B, IRF3, KDM5D, KHDC4, KHDRBS1, KHDRBS2, LARP7, LAS1L, LDOC1, LIG1, LINC00471, LRCH3,
LRRFIP1, LUZP1, LZTFL1, LZTS3, MAGEA12, MAGEA9, MAGEB6, MAPK1, MAPK12, MAPK7, MAX, MBNL3, MDM4, MEOX1, METTL3, MEX3C, MIS18BP1, MITF, MLX, MPP1, MYRF, NANOS1, NAP1L5, NCBP2, NELFA,
NFATC4, NIPBL, NOC2L, NPM1, NRIP2, NUCLEOLIN, NUDT3, NUP35, OLIG3, PAGE4, PAXBP1, PDLIM5, PDS5A, PHAX, PIK3C3, PITX1, POLD4, POLR1H, POP7, POU6F1, PPIE, PPP1R13L, PQBP1, PRDM1, PRKACA,
PRKACB, PRKAR1A, PSMC3, PTBP1, PUM1, R3HDM2, RAB14, RABL3, RAD23B, RBBP8, RBM17, RBPMS, RELL2, RET, RFC5, RGS14, RIPK3, RNF114, RNH1, RPA2, RUNX1T1, RUVBL1, RUVBL2, RXRG, SAFB2,
SART3, SF3B4, SFMBT1, SLC4A1AP, SMAD4, SMARCC1, SMARCC2, SMPX, SNRNP70, SNUPN, SPAG7, SRA1, SRRM3, SRSF1, SRXN1, SSBP4, SSX2, STIP1, STUB1, SUCLG1, TAF6, TBX20, TDP2, TEAD3, TERF2IP,
TFAM, TFPT, TIA1, TRIM26, TRIM28, TRIP10, TRIP6, TSC22D4, TSPYL3, UBE2A, UBE2K, UBXN1, UHMK1, UTP18, XPA, XRCC1, XRCC4, YWHAH, ZBTB18, ZCCHC8, ZDHHC11, ZDHHC5, ZHX1, ZHX3, ZMYM3,
ZMYM5, ZNF414, ZNF428, ZNF503, ZNF606, ZNF692, ZNF765, ZNF784, ZYX
